Organism: Xenopus laevis
Source: Gene Ontology annotations
Aspect: biological process
Evidence codes: IEA electronic annotation

Genes annotated directly: acts upstream of or within, IEA (7):
- bpnt2.S (3'(2'), 5'-bisphosphate nucleotidase 2 S homeolog)
- impa1.L
- impa1.S
- impa2.L
- impa2.S
- isyna1.L (inositol-3-phosphate synthase 1 L homeolog)
- isyna1.S (inositol-3-phosphate synthase 1 S homeolog)

GO term: inositol biosynthetic process
The chemical reactions and pathways resulting in the formation of inositol, 1,2,3,4,5,6-cyclohexanehexol, a growth factor for animals and microorganisms.
Identifier: GO:0006021
Synonyms: inositol anabolism; inositol biosynthesis; inositol formation; inositol synthesis; vitamin Bh biosynthesis; vitamin Bh biosynthetic process
Parent terms: is a inositol metabolic process; is a polyol biosynthetic process
